Set: regulation of establishment of cell polarity (GO:2000114)
Species: Caenorhabditis elegans
Database: WormEnrichr library GO Biological Process GeneRIF
Set type: genes linked to the term through PubMed papers that mention both

Genes (12):
sad-1, nab-1, cdc-42, pam-1, kin-18, unc-83, unc-34, strd-1, dyn-1, par-4, rho-1, ifc-2
